Organism: Rattus norvegicus
Source: Rat Genome Database Pathway Ontology annotations
Evidence codes: ISO sequence orthology

Genes annotated directly: ISO from SMPDB (27):
Pla2g4b, Cyp2u1, Cyp4f18, Cyp2b3, Prxl2b, Ptgds, Ephx2, Cyp2c79, Ptgs1, Gpx1, Alox12b, Cyp2j4, Alox15, Ptges, Cbr1, Ggt1, Tbxas1, Akr1c3, Lta4h, Cyp2e1, Cyp4f6, Alox5, Ptgs2, Alox12, Ptgis,
Alox15b, Ltc4s

Pathway: sulindac pharmacodynamics pathway
The pathway of sulindac-target interaction and of the biochemical or physiological responses to drug. Sulindac is thought to interfere with prostaglandin synthesis.
Identifier: PW:0001801
Parent terms: is a sulindac drug pathway
